Organism: Macaca mulatta
Source: Gene Ontology annotations
Aspect: molecular function
Evidence codes: IEA electronic annotation

Genes annotated directly (2):
- NKTR (natural killer cell triggering receptor): enables, IEA
- PPIG (peptidylprolyl isomerase G): enables, IEA

GO term: cyclosporin A binding
Binding to cyclosporin A, a cyclic undecapeptide that contains several N-methylated and unusual amino acids.
Identifier: GO:0016018
Parent terms: is a binding
